Gene set: conditioning
Species: Homo sapiens
Database: Harmonizome dataset GeneRIF Biological Term Annotations
Set type: biological term
Association: gene-biological term associations from literature-supported statements describing functions of genes
Measurement: association by literature curation

Genes (29):
- CRP (C-reactive protein)
- BDNF (brain derived neurotrophic factor)
- CXCL12 (C-X-C motif chemokine ligand 12)
- SENP2 (SUMO specific peptidase 2)
- ITGB1 (integrin subunit beta 1)
- MBL2 (mannose binding lectin 2)
- CRHR1 (corticotropin releasing hormone receptor 1)
- HDAC6 (histone deacetylase 6)
- CCL19 (C-C motif chemokine ligand 19)
- IRF3 (interferon regulatory factor 3)
- MMP9 (matrix metallopeptidase 9)
- ATM (ATM serine/threonine kinase)
- PON1 (paraoxonase 1)
- CD40LG (CD40 ligand)
- APP (amyloid beta precursor protein)
- SLC17A6 (solute carrier family 17 member 6)
- WT1 (WT1 transcription factor)
- COMT (catechol-O-methyltransferase)
- SLC6A4 (solute carrier family 6 member 4)
- NFKB1 (nuclear factor kappa B subunit 1)
- NR3C1 (nuclear receptor subfamily 3 group C member 1)
- PDGFB (platelet derived growth factor subunit B)
- IL7 (interleukin 7)
- ICAM1 (intercellular adhesion molecule 1)
- NCAM1 (neural cell adhesion molecule 1)
- CAMK2N2 (calcium/calmodulin dependent protein kinase II inhibitor 2)
- APOE (apolipoprotein E)
- TNFSF13B (TNF superfamily member 13b)
- GFAP (glial fibrillary acidic protein)
